Organism: Homo sapiens
Source: ChEA3 tissue library, adipose
Content: genes co-expressed with the factor in samples of this tissue

Co-expressed genes (300):
SNORC, VWA5B2, RP11-20I23.1, HNRNPA1P4, EIF1P3, IFITM5, RP11-87C12.2, ANXA2P2, PRPF38AP2, RP11-420K14.9, OR4K8P, ACTBP8, FRG1EP, PIGFP2, MYO3A, MAFA, PLPPR3, XXBAC-B562F10.11, TEKT3, DTYMK, CH17-184J24.1, CTD-3006G17.2, FLT3LG, ANKUB1, ZNF80,
RP11-480I12.9, AHSP, EPHA10, CTD-3105H18.18, ASPHD2, FTH1P10, ZBTB48, ZNF257, OSBPL7, PCDHB5, RCOR2, LILRA5, RP11-603J24.9, KRT8P12, OR5BK1P, TOR1B, RP11-561B11.2, RBM14-RBM4, PEX39, TAF5, STAP2, SPTBN4, SAMD5, ZNF99, MYCL,
H4C9, LRRTM2, CYB5R2, RP4-791C19.1, LBX2, PON3, BLOC1S3, KCNMB3, BRD7P2, PYCARD, MAP3K12, TPRXL, POC5, STIL, TRPV3, OLR1, ESCO1, HRNR, PSMD9, SEPTIN1, UBE2Q2P2, DNAJC2, SCNN1A, RNF25, ZNF687,
AMT, RNF121, RP11-47I22.4, VPS26C, RUBCNL, SLC18A2, TMCC2, TTC21A, TICAM2, MMAA, PDXP, KRI1, ZSWIM9, RHEX, RITA1, SBK1, COL4A6, PITX2, PTRH2, SUFU, EIF3FP3, CDH12, SLC10A5, QSOX2, ZNF329,
PTH1R, ABCC10, ZNF335, PHACTR1, BCLAF3, DNAJC4, BSDC1, CLASRP, CDC42P6, KIAA1614, H2BC9, SPPL2B, MRPL55, SIRAL1, ARMH3, BRD9, ZNF580, UBE2O, IL17RA, BBS9, FPR2, STON2, PGS1, WDR89, ACBD6,
PKD1L1, ZNF101, ORMDL2, OGFOD3, CPQ, ZFP62, POPDC1, PHF8, HEXD, RSAD1, DNAJC9, PCIF1, DBP, RPS6KA4, IFT172, TPD52, DISP2, AC004386.4, AOC4P, ERI2, NCAPG2, MOSPD1, SLC16A10, RIOK2, BTBD19,
RGS12, ZNF559, ZDHHC16, ZNF248, CCP110, ATG12, ETNK2, MARK2, NEK8, GGA1, KLHL2, UHRF1, AKAP8L, REC8, CYTH2, SOX6, CDYL, RPP14, RP11-307A17.2, H4C16, SLC52A2, VAC14, MAST3, RCCD1, RFFL,
PDZRN3, SLC37A3, RGMA, NRGN, RPTOR, ANKZF1, ST8SIA1, TTPAL, MORC2, TMC5, FHIP1B, PHB2, MAU2, RP11-343C2.11, NOVA2, WWP2, ZNF430, SLC18B1, WDR13, FHOD1, C12orf57, GSTM4, RSBN1L, FOXP4, COXFA4L2,
GTPBP1, RGS16, GOT1, GTF2E2, TMEM209, MAP2K7, SNRPG, GYG1, JADE2, NAIP, MGRN1, ATXN7L3, VPS26B, PLAA, DNAJC19, CEP250, GMCL1, CASP3, BIVM-ERCC5, THTPA, MED16, IHO1, MYO10, TANGO2, EIF1B,
FGD6, PRAG1, BLOC1S2, NRBF2, ERCC1, SAFB, CNIH4, SLC35C1, RP11-154D6.2, RXRB, RBM27, GNPDA2, SETD1B, NSUN2, WIZ, CDC5L, FCMR, CRKL, ARIH2, PGPEP1, C3AR1, H4C14, FAM120C, SEMA6C, FTH1P5,
OGDH, H2BC8, DNM2, PCDHA4, RGP1, NBPF26, CNPY2, SMIM15, BBS2, SMC6, GNA11, TYW3, SCD5, DPM1, CMIP, UFD1, H3C15, H3C14, NOX4, GTF2IP20, FAF1, MINK1, PHF14, MED15, DHX38,
TMEM87B, METRNL, IL23A, PITHD1, RNASET2, H4C2, DDX23, MAN1B1, GTF3C3, CPEB2, GPAA1, FAM229B, PLAG1, PPM1G, MDFI, SIK3, FAM193B, CNST, UBXN6, TRIM35, NUP58, CENPB, MAEA, PPM1F, NOTCH1

Transcription factor: MXD3 (MAX dimerization protein 3)
